Signature: Lymphoma_Wright03_44genes
Species: Homo sapiens
Database: GeneSigDB
Description: Fig. 3. Prediction of DLBCL subgroups using gene expression measurements from oligonucleotide microarrays. 
Tissue: Lymphoma
Study organism: Human
Platform: Custom cDNA Array
Source paper: PMID 12900505, Figure31

Genes (35):
ACP1, BATF, BCL2, CCND2, CSNK1E, CSTB, CXCR4, DCK, FAM3C, FUT8, GOT2, GPR18, HLA-DMB, HLA-DQA1, IGHM, IRAG2, IRF4, KRT8, LMO2, MARCKS, MYBL1, P2RX5, PIM1, PIM2, PLEK,
PTPN1, REL, RPL21, SLA, SP140, SPIB, SPINK2, TCF4, TPM2, VCL
